Organism: Escherichia coli K-12
Source: Gene Ontology annotations
Aspect: molecular function
Evidence codes: IEA electronic annotation

Genes annotated directly (1):
- ghrB: enables, IEA

Further genes annotated to more specific terms (1):
ghrA

GO term: glyoxylate reductase activity
Catalysis of the reaction: glycolate + NAD(P)+ = glyoxylate + NAD(P)H.
Identifier: GO:0106345
Parent terms: is a oxidoreductase activity, acting on the CH-OH group of donors, NAD or NADP as acceptor
Child terms with annotated genes: glyoxylate reductase (NADPH) activity (2)
